# AADN04010670.1

Organism: Gallus gallus
Source: miEAA, miRBase Chromosomes mature

microRNAs (1):
gga-miR-1717
